# GO0060425 lung morphogenesis

Organism: Mus musculus
Source: miEAA, miRWalk GO mature

microRNAs (15):
mmu-miR-106b-5p, mmu-miR-124-3p, mmu-miR-17-5p, mmu-miR-181a-5p, mmu-miR-1a-3p, mmu-miR-206-3p, mmu-miR-20a-5p, mmu-miR-21a-5p, mmu-miR-31-5p, mmu-miR-324-3p, mmu-miR-340-5p, mmu-miR-425-5p, mmu-miR-7b-5p, mmu-miR-9-5p, mmu-miR-93-5p
